# Downregulated genes in PRMT1 knockdown MDA-231 cells

Organism: Homo sapiens
Source: Enrichr library Enrichr Users Contributed Lists 2020
Set type: gene lists contributed by users
Resource: https://maayanlab.cloud/Enrichr

Genes (814):
AASDHPPT, ABCE1, ABL2, ABLIM3, ACTB, ACTR3, ACTR3B, ADAMTS1, ADAMTS9, ADI1, ADORA2B, AFG2A, AGK, AHR, AKR7A2, AKR7A3, AKR7L, ALG2, ALKBH1, AMMECR1, AMPH, ANAPC1, ANKEF1, ANKRD11, ANKRD26,
ANKRD28, ANP32B, ANXA1, AOC3, AP3M2, APOBEC3B, APOBEC3D, APOBEC3F, APOBEC3G, APOBEC3H, APRT, ARF3, ARHGAP15, ARHGAP44, ARL4C, ARRDC3, ARSJ, ARSK, ASNS, ATAD5, ATF6, ATG2B, ATMIN, ATP11B, ATP1B1,
ATP2A2, ATRN, AUTS2, AXL, BACH1, BANF1, BBS12, BBX, BCL6, BCL9, BEND3, BET1L, BICC1, BIRC2, BLM, BLMH, BMS1, BOD1, BOD1L2, BRPF3, BRWD1, BUB3, BUD13, C2CD5, CACNG8,
CADM1, CALD1, CALM1, CALM2, CAPG, CAPN7, CAPRIN1, CASK, CASP2, CASP3, CAV1, CBLB, CBLL1, CBLL2, CCDC117, CCDC134, CCDC34, CCNA2, CCNB1, CCND1, CCNE2, CCNK, CCP110, CCT2, CCT6A,
CCT7, CCT8, CDADC1, CDC20, CDC23, CDC42EP3, CDCA2, CDCA4, CDCA7, CDCA8, CDH19, CDH2, CDIPT, CDK11A, CDK11B, CDK12, CDK6, CDT1, CEBPD, CEBPG, CECR2, CENPE, CENPH, CENPM, CETN2,
CETN3, CGGBP1, CHAC1, CHAMP1, CHMP1A, CHMP3, CHRAC1, CHST3, CIRBP, CKAP4, CKAP5, CKB, CLIC4, CLMP, CMSS1, CNBP, COL16A1, COMMD10, COTL1, COX11, COX4I1, CPSF6, CREBL2, CRIM1, CRLF3,
CSE1L, CSNK1G3, CSNK2A2, CSRP2, CSTF2, CSTF3, CTHRC1, CTNNAL1, CUBN, CUL4B, CWF19L1, CYP7B1, DAZAP2, DBF4, DCBLD2, DCUN1D5, DDR2, DDX10, DDX18, DDX21, DDX39A, DDX39B, DDX3X, DEK, DENND1A,
DENND6A, DFFB, DGAT2, DGKH, DHCR7, DHTKD1, DHX29, DIAPH1, DKC1, DLGAP5, DNA2, DNAH14, DNAJA1, DNAJA3, DNAJB12, DNAJB6, DNAJC11, DNAJC16, DNAL1, DPF2, DPY19L1, DPY19L4, DRG1, DSTN, DTWD1,
DUS3L, DZIP3, E2F8, EBF1, EBNA1BP2, ECHDC2, EDEM3, EEF1D, EFR3A, EHBP1, EIF1AX, EIF1AY, EIF2B3, EIF2S1, EIF2S2, EIF4EBP2, ELK3, EMB, EMC1, EMC8, EMP1, EN2, ENDOD1, ENPP1, EPB41L2,
EPHA3, ERI1, ERLIN1, ERLIN2, ERP44, ERRFI1, ESF1, ESYT2, ETNK1, EXT1, EXT2, FABP5, FABP5P3, FAM120C, FAM78B, FANCA, FARSB, FAT1, FBXO21, FBXO32, FBXO4, FBXO43, FBXO5, FBXW2, FEM1C,
FITM2, FKBP7, FLT1, FN1, FNBP4, FOSL1, FOXC1, FRMD6, FZD8, G2E3, G3BP1, GAN, GATA6, GEMIN4, GEMIN5, GID4, GINM1, GINS2, GIPC3, GJC1, GLG1, GLI3, GNAO1, GNB4, GNG11,
GNL2, GNPNAT1, GOLPH3, GOLPH3L, GOSR1, GPN2, GPR3, GPX8, GTF2H2, GTF2H2C, GTF2H2C_2, GTF3C4, H6PD, HADH, HDAC4, HECTD3, HEY1, HIPK2, HJURP, HMGN2, HNRNPH3, HNRNPLL, HOMER1, HOXD13, HP1BP3,
HPS3, HS3ST3B1, HSBP1, HSF2, HTR7, ID1, ID4, IER3IP1, IFT56, IL1RAPL1, IL7R, ILF2, ING3, INO80C, INPP5B, INSIG1, INTU, IPO5, IQSEC1, IRS2, ITGA10, ITGA6, ITGA9, ITM2B, JUN,
KCNG1, KCTD10, KCTD9, KDM1A, KDM7A, KDSR, KHDRBS3, KIAA1143, KIAA1191, KIAA2013, KIF15, KIF18A, KIF18B, KIF20A, KIF20B, KIF3A, KIF4A, KIF4B, KIF6, KIFAP3, KLF5, KLF9, KLHL18, KLHL8, KPNB1,
KRABD5, KYNU, LACC1, LACTB2, LAMB1, LAMP2, LARP4, LDHA, LDOC1, LIG3, LIN7C, LMAN1, LMNA, LMNB1, LOXL2, LRP11, LSG1, LZTS1, MACF1, MAF, MAGED1, MAML1, MAML2, MAP2K4, MAPKAPK2,
MARCKSL1, MAT2B, MBNL1, MBNL2, MBNL3, MBP, MBTPS1, MCAM, MCM3, MCM4, MCM6, MCU, MDFIC, MED10, MED13L, MED14, MED30, MET, METAP2, METTL22, MGLL, MGMT, MIB1, MIS18A, MKRN3,
MMP16, MMP2, MMP8, MND1, MNS1, MOB1A, MOCOS, MORC3, MOSPD2, MPHOSPH6, MPLKIP, MRM1, MRPL50, MRTO4, MSX2, MT1X, MT2A, MTM1, MTMR9, MTRR, MTUS1, MYBL1, MYCBP, MYOF, NAA25,
NAA50, NADK2, NAMPT, NAPG, NCAPG2, NCAPH, NDC80, NEDD1, NEDD4, NETO2, NFIB, NFKBIZ, NFYC, NHLRC2, NIPBL, NKX3-1, NOL9, NOLC1, NOM1, NRCAM, NREP, NRM, NSMCE4A, NT5E, NTM,
NUAK1, NUDT15, NUDT19, NUDT21, NUF2, NUFIP1, NUFIP2, NUP107, NUP153, NUP205, NUP54, NUP98, NXT1, NXT2, OCRL, ODC1, ODF2, OFD1, ORC5, ORMDL1, OSBPL8, OSGEP, OSMR, PA2G4, PAFAH1B1,
PAK2, PANK1, PANK4, PARK7, PARVA, PAXBP1, PBK, PCBP2, PCDH1, PCGF6, PCNA, PCNP, PDCD7, PDE4B, PDLIM7, PDP1, PDS5A, PDS5B, PEG10, PEX11B, PEX6, PFDN4, PFN2, PHF19, PHF3,
PHF5A, PHIP, PHLDA1, PIAS2, PIK3R4, PIKFYVE, PIP4K2C, PITPNC1, PKDCC, PLAT, PLCB1, PLK4, PMP22, PNMA1, PNO1, PNRC2, POC1B, POFUT1, POLR3A, POLR3D, POPDC1, POU3F2, PPP1CC, PPP1R8, PPP2R1B,
PPP2R3B, PPP6C, PPWD1, PRKAA1, PRKAR2A, PRKCI, PRMT1, PRMT5, PRNP, PROCA1, PROZ, PRPF40A, PRPF8, PRRC2B, PRRX1, PRSS23, PSD3, PSMA2, PSMC1, PSMC6, PSMD1, PSMD6, PSMG1, PSPH, PTER,
PTGES3, PTP4A1, PTPN2, PTPRG, PURB, PYGB, QKI, QSOX2, RAB2B, RAB31, RAB35, RAB5A, RAB5C, RAB8B, RABL3, RAD23A, RASL11A, RAVER1, RBBP4, RBBP8, RBL1, RBM25, RBM33, RBMX, RBPJ,
RCAN1, RCC1, RCC2, REST, RFFL, RFWD3, RFXAP, RHOJ, RINT1, RNASEH2B, RND3, RNF103-CHMP3, RNF150, RNF182, RNMT, ROCK2, RP2, RPL13, RPL18, RPL23, RPL27, RPL29, RPL39L, RPL7A, RPL7L1,
RRM1, RRM2, RUNX1, RYBP, S100A2, S100A4, SAMD5, SBDS, SCO1, SDAD1, SEC24D, SEC61A1, SEH1L, SEMA3A, SENP5, SERINC5, SERPINE2, SERTAD4, SET, SETSIP, SF3B3, SFMBT1, SFXN1, SGCD, SGMS1,
SIVA1, SKA3, SLAIN1, SLC25A15, SLC25A16, SLC25A33, SLC25A37, SLC26A2, SLC31A1, SLC35F1, SLC36A4, SLC38A2, SLC44A1, SLC4A7, SLC6A9, SMAD4, SMARCAD1, SMC2, SMC3, SMC4, SMCHD1, SNRPB, SNRPB2, SOCS3, SOS2,
SOX2, SOX9, SPATA13, SPATA6, SPATS2L, SPC25, SPDL1, SPG7, SPOPL, SPTSSA, SREK1, SRFBP1, SRRM1, SS18, ST8SIA4, STAG1, STK3, STX12, SUB1, SUPT16H, SURF6, SUZ12, SYNCRIP, SYPL1, TACC1,
TAF13, TAF2, TAF9B, TAX1BP3, TCP1, TCTN2, TCTN3, TEAD1, TEX10, TFDP1, TFDP3, TGFBI, TGFBR2, TGFBR3, TGFBRAP1, THBS1, THOC2, TIAM1, TIMP3, TIPARP, TIPIN, TM4SF1, TMA16, TMEM101, TMEM107,
TMEM109, TMEM11, TMEM126A, TMEM178B, TMEM181, TMEM182, TMEM248, TMEM33, TMEM39A, TMEM65, TMLHE, TMPO, TMTC2, TMTC3, TMX1, TMX3, TMX4, TNC, TNFAIP6, TNFRSF13C, TNFRSF21, TNKS2, TNPO1, TOP2A, TOPBP1,
TOR1A, TP53, TRIM44, TRIM9, TRIT1, TSEN15, TTF1, TTF2, TTK, TUBE1, TVP23B, TVP23C, TVP23C-CDRT4, TWIST1, TXLNA, TXNL1, TXNRD1, TXNRD3, TYMS, UBE2I, UBE2N, UBE2NL, UBE2Q2, UBLCP1, UBR5,
UHRF1, UHRF2, UNC5C, UNG, USP13, USP53, USPL1, UTP14A, UTP14C, UTP18, UXT, VANGL1, VAPA, VAPB, VBP1, VPS26A, VPS35, VPS39, VRK1, VTI1A, WASF2, WDFY2, WDR4, WDR48, WDR5,
WDR75, WIPI2, WNK3, WRN, WSB1, WTIP, WWOX, WWP2, XRCC6, XRN2, XXYLT1, YIPF5, YWHAE, YWHAQ, ZBED5, ZBTB2, ZBTB21, ZBTB38, ZBTB45, ZC3H14, ZC3H18, ZC3H6, ZDHHC17, ZFP28, ZFP69,
ZFPM2, ZIC2, ZKSCAN8, ZMPSTE24, ZMYM2, ZNF121, ZNF251, ZNF292, ZNF445, ZNF451, ZNF878, ZNF879, ZNRF3, ZYX
